Organism: Xenopus tropicalis
Source: Alliance of Genome Resources disease annotations
Evidence codes: IEA electronic annotation

Associated genes (50):
- LOC100490728 (major histocompatibility complex class I-related gene protein-like): implicated via orthology, IEA based on HLA-A (Hsa)
- mhc1-uaa (major histocompatibility complex, class I, UA alpha chain): implicated via orthology, IEA based on HLA-A (Hsa)
- LOC116410508 (uncharacterized LOC116410508): marker via orthology, IEA based on NCR3 (Hsa)
- mhc1-uba16.2 (major histocompatibility complex, class 1, UB alpha chain, subfamily 16 member 2): implicated via orthology, IEA based on HLA-A (Hsa)
- mhc1-uba13.2 (major histocompatibility complex, class 1, UB alpha chain, subfamily 13, member 2): implicated via orthology, IEA based on HLA-A (Hsa)
- LOC100490602 (natural cytotoxicity triggering receptor 3): marker via orthology, IEA based on NCR3 (Hsa)
- LOC116410504 (natural cytotoxicity triggering receptor 3-like): marker via orthology, IEA based on NCR3 (Hsa)
- LOC116410507 (natural cytotoxicity triggering receptor 3-like): marker via orthology, IEA based on NCR3 (Hsa)
- mhc1-uba13.5 (major histocompatibility complex, class 1, UB alpha chain, subfamily 13, member 5): implicated via orthology, IEA based on HLA-A (Hsa)
- mr1l (major histocompatibility complex, class I-related like): implicated via orthology, IEA based on HLA-A (Hsa)
- mhc1-uba13 (major histocompatibility complex, class 1, UB alpha chain, subfamily 13, member 1): implicated via orthology, IEA based on HLA-A (Hsa)
- mhc1-uda (major histocompatibility complex, class 1, UD alpha chain): implicated via orthology, IEA based on HLA-A (Hsa)
- arhgap44 (Rho GTPase activating protein 44): implicated via orthology, IEA based on ARHGAP44 (Hsa)
- tnfrsf1a (TNF receptor superfamily member 1A): marker via orthology, IEA based on TNFRSF1A (Hsa)
- mhc1-uba2.2 (major histocompatibility complex, class 1, UB alpha chain, subfamily 2, member 2): implicated via orthology, IEA based on HLA-A (Hsa)
- mhc1-uba5 (major histocompatibility complex, class 1, UB alpha chain, subfamily 5): implicated via orthology, IEA based on HLA-A (Hsa)
- ercc2 (excision repair cross-complementation group 2): implicated via orthology, IEA based on ERCC2 (Hsa)
- mhc1-uba16.3 (major histocompatibility complex, class 1, UB alpha chain, subfamily 16, member 3): implicated via orthology, IEA based on HLA-A (Hsa)
- clec4ml (C-type lectin domain family 4 member M like): implicated via orthology, IEA based on CD209 (Hsa)
- mhc1-uba7.4 (major histocompatibility complex, class 1, UB alpha chain, subfamily 7, member 4): implicated via orthology, IEA based on HLA-A (Hsa)
- igf2 (insulin like growth factor 2): marker via orthology, IEA based on IGF2 (Hsa)
- LOC105946710 (C-C motif chemokine 4 homolog): implicated via orthology, IEA based on CCL4 (Hsa)
- LOC101734387 (major histocompatibility complex class I-related gene protein-like): implicated via orthology, IEA based on HLA-A (Hsa)
- mhc1-uba16.4 (major histocompatibility complex, class 1, UB alpha chain, subfamily 16, member 4): implicated via orthology, IEA based on HLA-A (Hsa)
- mhc1-uba1.2 (major histocompatibility complex, class 1, UB alpha chain, subfamily 1, member 2): implicated via orthology, IEA based on HLA-A (Hsa)
- LOC116410505 (natural cytotoxicity triggering receptor 3-like): marker via orthology, IEA based on NCR3 (Hsa)
- mhc1-uba13.3 (major histocompatibility complex, class 1, UB alpha chain, subfamily 13, member 3): implicated via orthology, IEA based on HLA-A (Hsa)
- mhc1-uba12 (major histocompatibility complex, class 1, UB alpha chain, subfamily 12): implicated via orthology, IEA based on HLA-A (Hsa)
- MGC147231 (uncharacterized protein MGC147231): marker via orthology, IEA based on NCR3 (Hsa)
- mhc1-uba15 (major histocompatibility complex, class 1, UB alpha chain, subfamily 15): implicated via orthology, IEA based on HLA-A (Hsa)
- xilr1 (Ig-like receptor 1): marker via orthology, IEA based on NCR1 (Hsa) | implicated via orthology, IEA based on KIR3DS1 (Hsa)
- mhc1-uba7.6 (major histocompatibility complex, class 1, UB alpha chain, subfamily 7, member 6): implicated via orthology, IEA based on HLA-A (Hsa)
- azgp1 (provisional) (alpha-2-glycoprotein 1, zinc-binding (provisional)): implicated via orthology, IEA based on HLA-A (Hsa)
- xilr2 (Ig-like receptor 2): implicated via orthology, IEA based on KIR3DS1 (Hsa)
- ncr3 (natural cytotoxicity triggering receptor 3): marker via orthology, IEA based on NCR3 (Hsa)
- LOC101734074 (interferon lambda-3): implicated via orthology, IEA based on IFNL4 (Hsa)
- cd68 (CD68 molecule): marker via orthology, IEA based on CD68 (Hsa)
- tnf (tumor necrosis factor): marker via orthology, IEA based on TNF (Hsa)
- mhc1-uba6 (major histocompatibility complex, class 1, UB alpha chain, subfamily 6, member 1): implicated via orthology, IEA based on HLA-A (Hsa)
- mhc1-uba7.3 (major histocompatibility complex, class 1, UB alpha chain, subfamily 7, member 3): implicated via orthology, IEA based on HLA-A (Hsa)
- mhc1-uba7.2 (major histocompatibility complex, class 1, UB alpha chain, subfamily 7, member 2): implicated via orthology, IEA based on HLA-A (Hsa)
- LOC116410509 (natural cytotoxicity triggering receptor 3-like): marker via orthology, IEA based on NCR3 (Hsa)
- mhc1-uba4 (major histocompatibility complex, class 1, UB alpha chain, subfamily 4): implicated via orthology, IEA based on HLA-A (Hsa)
- mhc1-uba2 (major histocompatibility complex, class 1, UB alpha chain, subfamily 2, member 1): implicated via orthology, IEA based on HLA-A (Hsa)
- ccl4 (C-C motif chemokine ligand 4): implicated via orthology, IEA based on CCL4 (Hsa)
- mhc1-uba14 (major histocompatibility complex, class 1, UB alpha chain, subfamily 14): implicated via orthology, IEA based on HLA-A (Hsa)
- mhc1-uca (major histocompatibility complex, class 1, UC alpha chain): implicated via orthology, IEA based on HLA-A (Hsa)
- mhc1-uba7.5 (major histocompatibility complex, class 1, UB alpha chain, subfamily 7, member 5): implicated via orthology, IEA based on HLA-A (Hsa)
- mhc1-uba13.4 (major histocompatibility complex, class 1, UB alpha chain, subfamily 13, member 4): implicated via orthology, IEA based on HLA-A (Hsa)
- mhc1-uba16 (major histocompatibility complex, class 1, UB alpha chain, subfamily 16, member 1): implicated via orthology, IEA based on HLA-A (Hsa)

Disease: acquired immunodeficiency syndrome
A Human immunodeficiency virus infectious disease that results in reduction in the numbers of CD4-bearing helper T cells below 200 per microliter of blood or 14% of all lymphocytes thereby rendering the subject highly vulnerable to life-threatening infections and cancers, has material basis in Human immunodeficiency virus 1 (Lentivirus humimdef1) or Human immunodeficiency virus 2 (Lentivirus humimdef2), which are transmitted by sexual contact, transmitted by transfer of blood, semen, vaginal fluid, pre-ejaculate, or breast milk, transmitted by congenital method, and transmitted by contaminated needles. Opportunistic infections are common in people with AIDS.
Identifier: DOID:635
Synonyms: acquired immune deficiency; Acquired Immune Deficiency Syndrome; Acquired Immuno Deficiency Syndrome; Acquired Immunodeficiency Syndromes; acquired immuno-deficiency syndromes; acquired immunologic deficiency syndrome
Parent terms: is a human immunodeficiency virus infectious disease; is a Slow Virus Diseases
